mRNA_TCF3_20139965
Homo sapiens, Harmonizome dataset ESCAPE Omics Signatures of Genes and Proteins for Stem Cells

Study: PMID:20139965
Set type: PubMedID
Association: gene-PubMedID associations by PubMedID of publication reporting gene signature
Measurement: association by data aggregation

Genes (946):
TBCCD1, OSBPL5, PKD2L1, DAP, LIG1, TGM2, ENTPD5, INHBB, OPA1, TMOD3, BTBD1, CKS2, ACADVL, TRAM2, P4HA1, CNTNAP2, GDPD1, MFGE8, COL4A2, SFXN3, CDKN1A, TNFRSF1A, CALR3, NFAT5, KRIT1,
H2BC15, ABHD18, CLMP, GRIN2C, EFCAB14, ETV1, C11orf65, CLCNKB, MBL2, HSD17B7, PEX11B, SLCO4A1, CSRP1, CAMKK2, TIMM21, NR5A2, LOXL1, FLOT1, NFKBIB, PRPF4, GPX2, SGK3, ZCCHC18, MMAB, ST3GAL4,
SUMO1, CACNA1H, MFN1, TMEM45A, NOTCH4, TNS1, STAG3, DCUN1D4, HEATR5B, PAFAH2, NDRG3, TEX264, FNDC3B, ITGA3, ITPKA, ALOX12B, MCC, C12orf57, KMT5A, SRP14, VAMP4, MT3, LTB, EXOC3, RUBCN,
DBT, MYBL2, CSNK1E, WIPI1, NDUFB3, KDELR3, EXOC6B, REEP4, USP3, TP53I13, ZFP3, GPX7, UHRF2, NPR3, GM2A, HADHB, RAP1GDS1, GNG10, MAGEE1, PITPNA, GPR108, PGA5, MMRN2, NMU, HPRT1,
TBX3, MTFMT, RAB8B, IGFBP4, NDUFS4, RGL1, DEXI, TSPAN3, MGST3, MAT2B, UNC13B, SNRPA1, TESC, DNAJC4, SIPA1, HOXA1, GPRASP3, CAB39L, SLC44A4, NDUFA7, ZAP70, EN2, FGF10, LDHC, SORL1,
TPI1, ETFDH, SPTBN1, TRIM37, MSMO1, RTN1, MAPT, TCF19, CHRNA4, SAR1A, MARS2, ASNS, RNF167, PPARGC1B, CD79B, FAH, IDH3A, ATP6V0A1, AGPAT3, TF, CTSC, POLH, ALG8, MPV17L, GNB4,
SCGB1C1, PARP6, IDH1, BCAR3, RAB6B, SPINT2, TPD52L1, VAMP8, ARMC8, FCGR2B, LURAP1L, CSAD, PHKA1, MARF1, METTL26, NCOA1, ZNF212, PTBP3, CALU, ROR2, G6PC3, DAB2IP, TMEM9, MOBP, SLC35A1,
ECHDC2, CLU, COX6B1, CACNB1, DGKE, NFIB, EPHA1, MATN1, ATP6V0E2, FASTK, KAT14, PIGP, BDH2, APOD, CNTF, EPHX1, PDGFRL, EIF4E3, REC114, ZNF414, SLC25A23, EXTL1, NOXRED1, COL20A1, KRT10,
MRAS, CMC2, AS3MT, AHNAK, PTGS1, MRPL1, FBXW8, CABP4, MAGEH1, SH3GL2, ZP3, APH1A, CHFR, NME7, ASL, CPLX1, KLK6, BNIP3L, COPG2, STK31, DYRK1B, CALB2, SSBP2, FN1, MRPL48,
PCCA, MTERF2, MRPL13, HDDC2, LY75, E2F2, SLC35H1, PPM1J, BACH2, ANKS3, RAB29, SEMA5B, IGFBP7, H2BP2, C15orf40, SGCB, RASGRP1, LINS1, C8B, SLC17A5, PLEKHA8, COQ10B, GPRASP2, CAMK1D, ETFA,
SEMA4D, ZNF536, KLF5, VMP1, ARMH4, ASCL2, CMTM3, CDYL2, SV2A, ANXA2, PPP1R3C, ARFGEF1, FKBP1B, ADAM23, PLEKHH1, UBASH3A, TSPAN17, RABEP2, EPS8, TMIE, ZMYM3, PDGFRB, PPP1CB, NAPEPLD, PKN1,
DND1, SLC35B1, TAGLN2, RBX1, CRYZ, TMEM33, LGALS3, MGAT3, BCAP29, KNTC1, NFKB1, XPC, SNX14, TM2D3, POMT1, MVK, ZC3H13, MLYCD, PCYT1B, GLT8D1, ADAM15, HDHD2, OVGP1, CYP11B1, M6PR,
CCDC28B, RBM6, SETD3, AP3S2, ERCC8, FKBP14, CHCHD7, GNG2, MAPK4, SEMA4A, KLF4, PCOLCE, CTSB, ATP1B1, USP46, TFPI, LRRN2, LY6G6D, STIMATE, CCNC, USP2, ZSWIM9, CFAP45, PNCK, DYRK1A,
NOA1, PIP5K1A, SNCG, SBK1, ACAA2, NEO1, MOV10L1, ABHD2, CDX1, IFT20, ENTPD3, TMEM263, SHF, THRA, AXIN2, GNA15, ZFP36L1, NFIL3, SOHLH2, PIWIL2, PPP3CA, CRTAC1, WNT5B, IRAG2, ALG5,
FAHD2A, HSPB1, MLANA, GPR160, CELSR1, LIME1, LIX1L, ACSL1, LY6K, AIRE, SLC18B1, CPM, VSIG2, PLOD2, ASB3, MBNL1, ARHGAP4, TFB2M, SLC41A3, DMRTC2, FOXJ3, NDUFC1, EMP1, BAIAP2, CPE,
ZFTRAF1, SLC37A3, CACNA2D2, PLEK2, ALOX12, TMEM117, MYO1F, IMMP2L, HMGB2, SSB, DDX50, SYNJ2BP, RHD, PC, NANOS3, TDRD3, FNBP1, HPGD, STMN3, ABHD12, MUTYH, CHP1, BORCS5, XPNPEP2, GBX2,
CDK5RAP1, RAPGEF5, LRRFIP2, PRRG2, ME1, AXL, PKN2, SLC5A11, H1-10, NDUFB4, HPS6, NAV1, YME1L1, ATP2A3, CORO1A, SRPK2, UBTD1, H1-0, MYO1C, GSTM4, ALDH5A1, LDHAL6B, FOXRED1, HOXB7, DAB1,
LPIN2, NFE2, SMAD5, MGARP, MMP2, LRP4, PRPS2, AURKC, ZNF654, RFC4, FRMD4A, LRRC31, ACADSB, H2BC8, TMEM81, THY1, PCSK6, VEZT, ADPRH, MUC2, NDUFA5, LRRC40, ANKMY2, RBM18, CRABP1,
SLC26A6, SMARCD3, RAB11FIP5, FEZ1, MNS1, GKAP1, SLC52A3, AP4B1, CDC5L, APBB1, SPATA6, CYP2S1, USP20, H1-2, HNF4A, AACS, BLVRA, USP1, MTMR1, SNX1, AOC2, TCF20, SMC1A, THSD1, RPL3L,
USP9X, BMP4, MCM4, NID1, C1QTNF4, COQ6, SPCS1, B3GAT3, ATP10D, LTBP1, TMEM9B, PLSCR1, KLK10, C16orf95, H4C8, PRMT6, KLK5, ETV4, SPINT1, CDADC1, DDC, SERPINH1, MTMR3, NXPH4, SERHL,
EFHC2, CBLN1, MED31, TRIML1, ACRBP, PTCD2, DLGAP3, CRYL1, NTAN1, FARS2, GMPPA, SDCBP2, PPIC, CEP15, TCF12, TIMM23, SLC11A1, DKK3, NPHP4, GPR83, U2AF1L4, RADX, TRERF1, ZDHHC8, BOLL,
RNF17, SELENBP1, GRSF1, PPP3CC, VEGFC, CDIP1, MKRN3, OSBPL10, IGFALS, BLNK, ATG10, EPHA4, SMUG1, H2BC14, FRS3, C8G, WDR37, NDUFA3, FRY, VILL, STC1, MRPL35, MDH1, ADSS1, RERG,
TGFBI, ACAD8, RIMS2, HAL, ING3, ARL6IP5, PALS1, FA2H, AP1S1, BCKDHB, SLK, DSCR8, NEDD8, CLEC11A, OXCT1, OPLAH, SRPRB, LETMD1, FAM229B, LYRM2, FYTTD1, TSPAN15, LRBA, ASAH1, PFKP,
MXRA8, H2AZ2, GALNT12, AGPAT2, LOC81691, TUFT1, PFKFB3, ARFIP2, DGAT2, FMR1NB, PGC, SLC24A1, TMED9, SESN1, MAP10, EXT2, PSMD10, ATP1B2, CHIC2, NECTIN1, MYO1B, NLN, A2M, MANBA, PCMTD2,
ITGAE, DAZL, DNAH8, TRAPPC2, MTCL3, ACP6, CFAP141, VEZF1, PDGFRA, CDKN2A, PROS1, KCNAB3, DUS4L, MB21D2, TSFM, FYN, PCYT1A, PRSS35, ECT2, MEP1B, DCBLD1, BAG2, ILDR1, RRAS, GNAT1,
HOXC13, HIGD2A, LAPTM5, VPREB3, GANAB, RAB38, PRAF2, CAMKK1, SAXO6, CYP4F3, AGPAT1, COL26A1, GNGT2, NDUFAF5, ELOVL4, STRBP, KCNH8, MAPK8, ALDOC, SLC44A1, SLC30A2, PARP1, BCAS1, RIPK3, MAGI3,
PLA1A, CCDC126, CITED2, CDC42EP5, FOXN4, HNRNPA3, ID3, POU5F1, B3GNT3, NCOA6, ITGA10, CYP39A1, ANKRD33, TMSB10, RGS12, SDHAF4, RUSC2, PDE8A, PLPP1, PRR13, ATP5PF, SLC18A1, SGO1, AOC3, SMC5,
ASPH, ALDH6A1, KAT6B, TTC28, RLN1, STAM, TMEM108, PTRH2, EPRS1, WWTR1, PARPBP, BMERB1, IGSF8, COX8C, FZD10, BICD2, BAZ2B, ETF1, PFKFB4, SLC26A1, PLEKHA2, RXRA, CLGN, KLHL5, GMFG,
HACL2, CAPN5, NARS2, UBR4, STOM, MYL4, DENND3, NPRL2, NHLRC1, NRARP, SNED1, DAPK1, SPRY4, DPM3, CAPN9, RBL1, ANXA5, KHSRP, FKBP7, DUSP22, PHC2, KLHL9, AGGF1, VKORC1, SET,
PGK1, H4C2, COQ5, NDUFAF1, PDIA5, NFATC2IP, SNX2, PBK, BBS7, ABCB6, RNF185, CDC14B, LYSMD4, CCDC32, ZFP28, ORC3, ZNF286A, TMEM39A, DARS1, EXD2, PRAMEF12, VPS8, TCP10L3, TSPO, KYAT3,
PJA2, COL5A1, TDRP, GABARAPL2, HAP1, KLF15, TEX11, PMAIP1, ARMCX3, NEK1, B2M, MYO1G, USP11, S100A10, APOBEC1, NT5E, NAB1, H2BC12, TMEM106C, ADGRD1, DHRS1, ST6GALNAC2, PPP2R5E, SUOX, B3GALNT1,
GCNT1, SUMO2, MLLT10, NUMB, ZBTB32, CALCA, PORCN, DHRS7, GJA4, ZNF248, HMMR, H2BC3, PIN4, NARF, ST8SIA1, S100A1, NXT2, RGMA, TLE5, MAP2K6, CABP1, LARGE1, PEX11A, SNU13, CORO2B,
SLC37A1, GAS6, KIFC2, UCP1, CYB561A3, JAK2, POLR1H, BCORL1, RIGI, SCCPDH, MYO5C, CHRNB1, VPS13D, TAGLN3, SAPCD1, POFUT3, NKX6-2, FAM234B, PGM2, COX14, NDUFS5, HOXB4, PRADC1, EBNA1BP2, LHFPL2,
VPS39, TCF7L2, SLC27A3, CABS1, RER1, SERTAD4, GSG1, NDUFA12, PLA2G7, DSG2, USP8, HIBADH, MYH3, EPB41L4A, TEKT1, VCF1, VPS51, LRRC49, SPIN1, PEX11G, IFNLR1, OCRL, SLC31A2, CRYAB, BCAT1,
LGALS4, TBC1D7, RLBP1, PYGL, TMEM63C, ALG9, NDFIP2, MTUS1, LRP1, SFRP1, LTBP3, VCPIP1, TNFRSF19, HMGN3, TMC7, RAD9A, TOB1, NDST2, COBL, SLC31A1, C1orf54, RNASE4, CCDC3, GATB, HAGH,
ZDHHC14, TMEM138, TCEAL5, SLC38A5, HK1, EIF4B, TSC22D1, PXYLP1, LHFPL6, ZDHHC21, COXFA4, CHMP2A, CLCNKA, RORA, WWC2, LOXL2, ELOVL7, SUCLA2, TFDP1, CMTM7, PDGFA, TNFSF13, DACT2, DNAJC24, H2BC17,
NHSL1, RAMP2, TBC1D20, MORN2, ANP32A, SLC35D2, CATSPERZ, ZDHHC7, SH3BGRL, DYNLT3, ACADS, NDUFB7, BAG3, UBE2N, PCBP3, MISP, GNB1L, ZNF672, KCNU1, CDC42EP2, TDRKH, NAXE, ROBO4, LAG3, SELENOO,
MMD, CDC25C, NANOG, YIPF6, PRIM2, GSTA3, CLDN3, SLC66A2, IGF1R, TIMP1, SDHC, RHOC, TUBG2, CXCR4, SCD, CBS, P2RX5, ATP12A, ABCD1, GRTP1, HEBP1
